Disease: congenital heart disease
Species: Saccharomyces cerevisiae S288C
Database: Alliance of Genome Resources disease annotations
Description: A physical disorder that is characterized by problems with the heart's structure that are present at birth.
Identifier: DOID:1682
Synonyms: congenital anomaly of cardiovascular system; congenital anomaly of heart; CONGENITAL HEART ANOMALIES; congenital heart defect; congenital heart defects; Heart Abnormalities
Parent terms: is a physical disorder; is a heart disease; is a Cardiovascular Abnormalities; is a Developmental Disease
Child terms with annotated genes: arrhythmogenic right ventricular cardiomyopathy (3); Barth syndrome (3); visceral heterotaxy (5); coarctation of the aorta (2); cardiofaciocutaneous syndrome (2); Ohdo syndrome (1); dextro-looped transposition of the great arteries (3); impaired intellectual development and distinctive facial features with or without cardiac defects (1); aortic valve disease 1 (2); pancreatic hypoplasia-diabetes-congenital heart disease syndrome (2); Frank-Ter Haar syndrome (1); Aarskog syndrome (2); CHIME syndrome (1); congenital heart defects, dysmorphic facial features, and intellectual developmental disorder (1); patent ductus arteriosus (4); Marfan syndrome (2); VACTERL association (1); heart septal defect (16); long QT syndrome (3); Noonan syndrome (9); Wolff-Parkinson-White syndrome (2); Isolated Noncompaction of the Ventricular Myocardium (4); 22q11 Deletion Syndrome (20); Cardiac Valvular Dysplasia (3); dextrocardia (3); hypoplastic left heart syndrome (1)
Evidence codes: IEA electronic annotation; ISS sequence or structural similarity

Associated genes (30):
- RPS24A (40S ribosomal protein eS24 RPS24A): implicated via orthology, IEA based on RpS24 (Dme)
- SWD1 (COMPASS subunit protein SWD1): implicated via orthology, IEA based on Rbbp5 (Dme)
- RPN8 (proteasome regulatory particle lid subunit RPN8): implicated via orthology, IEA based on Rpn8 (Dme)
- SDC1 (Sdc1p): implicated via orthology, IEA based on Dpy-30L1 (Dme)
- KEL1 (Kel1p): implicated via orthology, IEA based on Hcf (Dme)
- RPL14B (60S ribosomal protein eL14 RPL14B): implicated via orthology, IEA based on RpL14 (Dme)
- UBP10 (ubiquitin-specific protease UBP10): implicated via orthology, IEA based on scny (Dme)
- GZF3 (Gzf3p): marker via orthology, IEA based on Gata4 (Rno) | implicated via orthology, IEA based on GATA4 (Hsa), GATA5 (Hsa), GATA6 (Hsa)
- MET13 (methylenetetrahydrofolate reductase (NAD(P)H) MET13): implicated via orthology, IEA based on MTHFR (Hsa)
- GTT2 (glutathione transferase GTT2): implicated via orthology, IEA based on GSTT1 (Hsa)
- TKL2 (transketolase TKL2): implicated via orthology, IEA based on TKT (Hsa)
- MYO1 (myosin 1): implicated via orthology, IEA based on MYH7 (Hsa)
- RPL14A (60S ribosomal protein eL14 RPL14A): implicated via orthology, IEA based on RpL14 (Dme)
- NAT1 (peptide alpha-N-acetyltransferase complex A subunit NAT1): implicated, ISS based on NAA15 (Hsa) PMID:29656860
- RPL13A (60S ribosomal protein eL13 RPL13A): implicated via orthology, IEA based on RpL13 (Dme)
- BRE2 (Bre2p): implicated via orthology, IEA based on ash2 (Dme)
- SWD2 (WD-repeat containing protein SWD2): implicated via orthology, IEA based on Wdr82 (Dme)
- KEL2 (Kel2p): implicated via orthology, IEA based on Hcf (Dme)
- BRE1 (E3 ubiquitin-protein ligase BRE1): implicated via orthology, IEA based on Bre1 (Dme)
- RAD6 (E2 ubiquitin-conjugating protein RAD6): implicated via orthology, IEA based on Ubc6 (Dme)
- MET12 (methylenetetrahydrofolate reductase (NAD(P)H) MET12): implicated via orthology, IEA based on MTHFR (Hsa)
- HCM1 (Hcm1p): implicated via orthology, IEA based on Foxj1 (Mmu)
- GAT1 (Gat1p): marker via orthology, IEA based on Gata4 (Rno) | implicated via orthology, IEA based on GATA4 (Hsa), GATA5 (Hsa), GATA6 (Hsa)
- SWD3 (Swd3p): implicated via orthology, IEA based on wds (Dme)
- RPS24B (40S ribosomal protein eS24 RPS24B): implicated via orthology, IEA based on RpS24 (Dme)
- SAM4 (S-adenosylmethionine-homocysteine S-methyltransferase SAM4): implicated via orthology, IEA based on BHMT2 (Hsa)
- CDC34 (SCF E2 ubiquitin-protein ligase catalytic subunit CDC34): implicated, ISS based on UBE2B (Hsa) PMID:28542158
- RFC1 (replication factor C subunit 1): implicated via orthology, IEA based on RFC1 (Hsa)
- TKL1 (transketolase TKL1): implicated via orthology, IEA based on TKT (Hsa)
- RPL13B (60S ribosomal protein eL13 RPL13B): implicated via orthology, IEA based on RpL13 (Dme)

Further genes annotated to more specific terms (65):
FPR1, CRZ1, CDC25, ALD6, BMH2, SPO14, CCH1, SWR1, BEM1, RPS0A, GPI12, APL1, TRS130, ROM1, KEX2, RAS1, CMD1, MRS2, ROM2, MRPL10, ALD5, FUS3, IRA2, ADE3, HIR2,
SAS3, CTP1, DIE2, NPP2, APL2, MUS81, DAL1, CDC45, BLM10, TRM2, HRQ1, IRA1, DCK1, SPO20, NPP1, SSN2, RPS0B, TAZ1, STE7, ORM2, GLC7, RAS2, RFX1, ALD4, MRX20,
PUT1, MIS1, STT4, YGR127W, KSS1, UFD1, CTK1, ATP6, PBS2, ACT1, SAL1, SNF4, BMH1, HIR1, DIB1
